microRNA set: elongin complex (GO:0070449)
Species: Homo sapiens
Database: miEAA, GO Annotations indirect mature

microRNAs (92):
hsa-let-7f-5p, hsa-miR-106a-5p, hsa-miR-106b-5p, hsa-miR-1252-3p, hsa-miR-125a-5p, hsa-miR-125b-2-3p, hsa-miR-130b-5p, hsa-miR-132-3p, hsa-miR-146a-3p, hsa-miR-150-5p, hsa-miR-17-5p, hsa-miR-186-3p, hsa-miR-1910-3p, hsa-miR-192-5p, hsa-miR-193b-3p, hsa-miR-1976, hsa-miR-200b-3p, hsa-miR-200c-3p, hsa-miR-20a-5p, hsa-miR-20b-5p, hsa-miR-212-3p, hsa-miR-215-5p, hsa-miR-216b-5p, hsa-miR-222-3p, hsa-miR-25-3p,
hsa-miR-302a-3p, hsa-miR-302b-3p, hsa-miR-302c-3p, hsa-miR-302d-3p, hsa-miR-302e, hsa-miR-32-5p, hsa-miR-320b, hsa-miR-363-3p, hsa-miR-3646, hsa-miR-367-3p, hsa-miR-3671, hsa-miR-372-3p, hsa-miR-373-3p, hsa-miR-3909, hsa-miR-4279, hsa-miR-429, hsa-miR-4424, hsa-miR-450b-3p, hsa-miR-4514, hsa-miR-4539, hsa-miR-4645-5p, hsa-miR-4673, hsa-miR-4677-3p, hsa-miR-4678, hsa-miR-4692,
hsa-miR-4713-3p, hsa-miR-4722-3p, hsa-miR-4724-5p, hsa-miR-4740-3p, hsa-miR-4753-3p, hsa-miR-4760-3p, hsa-miR-4762-5p, hsa-miR-4766-5p, hsa-miR-4771, hsa-miR-4786-5p, hsa-miR-4793-5p, hsa-miR-484, hsa-miR-512-3p, hsa-miR-5196-3p, hsa-miR-519d-3p, hsa-miR-520a-3p, hsa-miR-520b-3p, hsa-miR-520c-3p, hsa-miR-520d-3p, hsa-miR-520e-3p, hsa-miR-526b-3p, hsa-miR-552-3p, hsa-miR-5571-5p, hsa-miR-5683, hsa-miR-585-5p,
hsa-miR-587, hsa-miR-607, hsa-miR-619-5p, hsa-miR-638, hsa-miR-6506-5p, hsa-miR-6511a-5p, hsa-miR-6727-3p, hsa-miR-6747-3p, hsa-miR-6778-3p, hsa-miR-6780a-3p, hsa-miR-6852-3p, hsa-miR-7158-3p, hsa-miR-769-3p, hsa-miR-769-5p, hsa-miR-92a-3p, hsa-miR-92b-3p, hsa-miR-93-5p
